Organism: Caenorhabditis elegans
Source: WormEnrichr library Anatomic Associations WormBase 2018
Set type: genes associated with an anatomical structure

Genes (22):
- ceh-20 (Homeobox protein ceh-20)
- ceh-34 (Homeobox protein ceh-34)
- che-3 (Cytoplasmic dynein 2 heavy chain 1)
- eat-20 (Abnormal pharyngeal pumping eat-20)
- flp-5 (GAKFIRF-amide)
- gur-3 (Gustatory receptor family protein 3)
- hlh-1 (Myoblast determination protein 1 homolog)
- hlh-2 (Helix-loop-helix protein hlh-2)
- hlh-3 (Helix-loop-helix protein 3)
- nlp-13 (Neuropeptide-Like Protein)
- nlp-3 (Neuropeptide-Like Protein)
- pha-2 (Homeobox protein HEX homolog pha-2)
- pnc-1 (nicotinamidase)
- prdx-2 (Peroxiredoxin prdx-2)
- ric-19 (Resistance to inhibitors of cholinesterase protein 19)
- rig-3 (Neuronal immunoglobulin domain-containing protein rig-3)
- ser-7 (G-protein coupled receptors family 1 profile domain-containing protein)
- sng-1 (Synaptogyrin homolog 1)
- srab-4 (Serpentine Receptor, class AB (Class A-like))
- unc-129 (BMP-like protein unc-129)
- unc-47 (Vesicular GABA transporter)
- unc-7 (Innexin;Innexin unc-7)

Gene set: I4 neuron(WBbt:0004741)
